# oxygen binding

Organism: Danio rerio
Source: Gene Ontology annotations
Aspect: molecular function
Evidence codes: IBA biological aspect of ancestor; IDA direct assay; IEA electronic annotation; IPI physical interaction

Binding to oxygen (O2).

Genes annotated directly (4):
- cygb1 (cytoglobin 1): enables, IPI with UniProtKB:O43169 PMID:28671819; IDA PMID:31257865; IEA
- cygb2 (cytoglobin 2): enables, IPI with UniProtKB:O43169 PMID:28671819; IDA PMID:31257865; IEA
- ngb (neuroglobin): enables, IDA PMID:15140880; IDA PMID:16519695; IEA; IBA
- xgb (x globin): enables, IDA PMID:21949889; IEA

Genes annotated directly: enables, IEA (5):
- hbaa2 (hemoglobin, alpha adult 2)
- hbae5 (hemoglobin, alpha embryonic 5)
- hbba1 (hemoglobin, beta adult 1)
- hbba2 (hemoglobin, beta adult 2)
- mb (myoglobin)

Identifier: GO:0019825
Parent terms: is a small molecule binding
